microRNA family: miR-968-5p
Species: Drosophila melanogaster
Database: TargetScan Fly 7.2
Method: predicted from conserved seed matches in 3' UTRs; 8mer sites are usually the strongest, then 7mer-m8 and 7mer-A1

Predicted targets whose best site is 7mer-a1 (55):
CG43449, Nasp, Timp, CG9135, Cam, ru, ed, fne, MRP, CG45092, e(y)3, vn, Hs3st-A, CG10492, larp, Nup35, CG8500, CG4612, CG11279, Abd-B, Ugt36A1, CG2841, CG30419, CG42841, CG6650,
jim, CG34219, Pfrx, Art4, CG4768, fliI, CG31122, CARPB, CG12576, cmet, ITP, ERR, SdhA, Gyc88E, shot, CG5478, CG33181, Pex11c, Tre1, Ac78C, agt, slf, NimC2, svp, Mrp4,
meso18E, CanB2, CG12831, CG10353, PolI

Predicted targets whose best site is 7mer-m8 (37):
5-HT1A, CanA-14F, CG12605, CG14693, CG31687, CG31688, CG42245, CG42340, CG42450, CG42455, CG42541, CG42709, CG43232, CG9775, Dop1R1, Dpm2, dpr18, dpy, eEF1alpha1, Eip75B, ex, Gbs-70E, hlk, Ilk, LanB2,
orb, out, Phs, pns, sick, Snup, stj, stx, TpnC73F, unk, waw, Zmynd8

Predicted targets whose best site is 8mer (56):
- abd-A (abdominal A)
- Ace (Acetylcholine esterase)
- aqz (aaquetzalli)
- bon (bonus)
- brp (bruchpilot)
- btsz (bitesize)
- CAH3 (Carbonic anhydrase 3)
- Calx (Na/Ca-exchange protein)
- caup (caupolican)
- CG12531 (uncharacterized protein)
- CG13127 (uncharacterized protein)
- CG14615 (uncharacterized protein)
- CG14971 (uncharacterized protein)
- CG31342 (uncharacterized protein)
- CG34347 (uncharacterized protein)
- CG4610 (uncharacterized protein)
- CG6321 (uncharacterized protein)
- cpo (couch potato)
- Csp (Cysteine string protein)
- dcma (decima)
- DnaJ-60 (DnaJ-like-60)
- Eip63F-1 (Ecdysone-induced protein 63F 1)
- Fit1 (Fermitin 1)
- fog (folded gastrulation)
- fra (frazzled)
- grim (grim)
- Hecw (Hecw ubiquitin protein ligase)
- IFT57 (Intraflagellar transport 57)
- Imp (IGF-II mRNA-binding protein)
- jeb (jelly belly)
- LanB1 (LanB1)
- loj (logjam)
- mbl (muscleblind)
- Mctp (Multiple C2 domain and transmembrane region protein)
- mts (microtubule star)
- NaCP60E (Na channel protein 60E)
- Nadk2 (NAD kinase 2, mitochondrial)
- ogre (optic ganglion reduced)
- Pde9 (Phosphodiesterase 9)
- Pka-C1 (Protein kinase, cAMP-dependent, catalytic subunit 1)
- PpD3 (Protein phosphatase D3)
- Pvr (PDGF- and VEGF-receptor related)
- Rab1 (Rab1)
- Rh50 (Rh50)
- robo1 (roundabout 1)
- scrt (scratch)
- smal (smoke alarm)
- Snap24 (Synaptosomal-associated protein 24kDa)
- Trf4-1 (Topoisomerase related function 4-1)
- Ubr1 (Ubr1 ubiquitin ligase)
- Ubx (Ultrabithorax)
- Unr (Upstream of N-ras)
- Vang (Van Gogh)
- wdp (windpipe)
- wgn (wengen)
- wus (wurst)
